Organism: Homo sapiens
Source: ChEA3 tissue library, cervix
Content: genes co-expressed with the factor in samples of this tissue

Co-expressed genes (300):
IL17REL, AC009133.22, PHYHIP, GPR20, HSPB7, INPP5J, OSBPL5, PRICKLE3, ARHGAP39, FGD1, CORO6, PLIN4, ICAM5, CEBPA, SELENOO, CARD10, C3orf22, TBX1, RHOV, CLUH, MAFA, MCM5, B4GALNT4, FSTL3, GDPD5,
CCNO, GGN, WNT6, CH507-42P11.8, CALY, FASN, LRFN1, FBXO46, SCARB1, TRMT2A, P2RY6, FOXL2, NEURL1, FBXW9, FOXO6, POLRMT, MTG1, DUSP8, AMH, MPST, NKD2, PELP1, PRMT7, SBK2, KCNV2,
TFAP2A, INPP5E, SPRN, KIF22, PRSS56, ADAT3, FBXL6, ATP13A1, PLXND1, KCNK5, SPTBN2, COMTD1, RHBDD3, MEOX1, MNX1, ARHGEF17, MYBBP1A, RP11-80H5.5, SNAPC4, PDF, LRRC26, PHF12, TENT4A, DUS3L, CISH,
NPR1, RTN4R, DENND3, MCIDAS, CABIN1, SLC2A8, CITED4, OGDHL, DMPK, EFNA2, SEC16A, DEAF1, CELSR2, BIN1, SH3GLB2, DHX30, NPHP4, PPRC1, DRD4, IRX3, PPP1R3F, POLRMTP1, DZIP1L, PWWP2B, RP1-169K13.3,
DYNC2I2, STARD8, GRIN1, GNAO1, HPDL, NKX2-8, SPTBN1, LRP5L, AL034550.1, ULK1, ZNF696, MRPL23, POLG, ACBD4, DUSP8P5, MRM1, NECAB3, SLC25A22, PLA2G3, FOXRED2, PRR7, C10orf95, TACC2, PPP2R3B, ANKRD13B,
SPIRE2, PCNT, MID1IP1, MICAL3, KREMEN2, POR, DMAP1, MN1, TRMT1, FBXL15, ZC3H3, C1QTNF8, LRRC45, TBC1D25, AL589743.1, PUS1, PLEC, LRRC14B, USP20, CAMKK1, SPPL2B, SOX18, GNB1L, ZGLP1, SLC16A13,
WDR4, MGAT5B, HPD, ZNF335, MAP3K10, TLX3, DAGLA, DHX37, RAF1, NDOR1, ZNF446, LONP1, ANKRD9, STRA13, CTD-2302E22.5, E2F1, MOV10, NKX2-1, HIP1R, PFAS, TEPSIN, PTGES2, ROR2, TRAPPC9, LCAT,
ADAMTSL5, SNCG, FZD2, PHKA2, FAM78A, DLX3, CEP72, AP2A2, RP11-342M3.2, DDX54, USP42, RPS2P35, ABTB2, GCN1, ELAC2, MPP3, SOX12, SIX5, MRPS5, EGLN1P1, PDCD11, FHIP1B, HOXC6, SAPCD2P3, RTN4RL2,
DPY19L2P3, GPER1, FOXK2, GSDME, PCNX3, CBX2, MED22, RP11-5A19.5, ESPL1, PVRIG2P, SHPK, DNM2, ILF3, GJD3, CDAN1, ABCA2, ANO8, BARX1, SETD1B, TSEN54, PITPNM2, PODXL2, CAMK2N2, CLCNKA, LAMC3,
ESRP2, AKAP17A, POLE, GPT, RP11-175B9.2, DPP7, BMP2, SNRNP200, SLC25A1, PC, AJM1, NICOL1, CPSF1, MCAT, ZNF575, OBSL1, REEP6, DSP, TRRAP, UBE2O, PIN1, SLC67A1, MMP15, RP5-1061H20.3, TMEM160,
ITGA2B, DNMT3L, SCRIB, PGP, CHCHD10, CNNM3, CBX4, CTBP2P8, ERCC2, GAS2L1, RP13-39P12.2, CLTCL1, CH507-9B2.2, TPT1P12, CTXN1, EEF1D, DLG5, SIK1, TICRR, CTD-2410N18.5, CBFA2T3, LMO1, ANAPC2, GAMT, GALT,
PXDC1, ZFYVE27, CENPT, DNMT3B, PRPF8, RTEL1P1, ANKRD39, ZNF707, P2RX5, MRTFA, NCKAP5L, TYRO3, TRIM47, FBXL16, TYSND1, VARS1, ACOT8, SLC6A9, CDK16, NR2F6, RPRML, ZNF598, COASY, DYNC1H1, PPP1R26

Transcription factor: PITX3 (paired like homeodomain 3)
